GO term: transaminase activity
Species: Xenopus laevis
Database: Gene Ontology annotations
Description: Catalysis of the transfer of an amino group to an acceptor, usually a 2-oxo acid.
Identifier: GO:0008483
Synonyms: aminotransferase activity
Parent terms: is a transferase activity, transferring nitrogenous groups
Child terms with annotated genes: L-ornithine transaminase activity (2); O-phospho-L-serine:2-oxoglutarate transaminase activity (2); L-kynurenine:2-oxoglutarate transaminase activity (5); 4-aminobutyrate:2-oxoglutarate transaminase activity (2); (S)-3-amino-2-methylpropionate:2-oxoglutarate transaminase activity (2); (R)-3-amino-2-methylpropionate:pyruvate transaminase activity (1); L-kynurenine:glyoxylate transaminase activity (5); L-2-aminoadipate:2-oxoglutarate transaminase activity (2); amino acid transaminase activity (16)
Aspect: molecular function
Evidence codes: IEA electronic annotation

Genes annotated directly: enables, IEA (13):
- gpt.S (glutamic-pyruvate transaminase (alanine aminotransferase) S homeolog)
- got2.S (glutamic-oxaloacetic transaminase 2 S homeolog)
- got2.L (glutamic-oxaloacetic transaminase 2 L homeolog)
- got1.S (glutamic-oxaloacetic transaminase 1 homeolog)
- oat.S (ornithine aminotransferase S homeolog)
- gpt2.L (glutamic-pyruvate transaminase (alanine aminotransferase) 2 L homeolog)
- agxt.S (alanine--glyoxylate and serine-- pyruvate aminotransferase S homeolog)
- oat.L (ornithine aminotransferase L homeolog)
- tat.L (tyrosine aminotransferase L homeolog)
- aadat.S (aminoadipate aminotransferase S homeolog)
- gpt.L (glutamic-pyruvate transaminase (alanine aminotransferase) L homeolog)
- agxt.L (alanine--glyoxylate and serine-- pyruvate aminotransferase L homeolog)
- aadat.L (aminoadipate aminotransferase L homeolog)

Further genes annotated to more specific terms (12):
abat.L abat.S agxt2.L bcat1.L bcat2.L gfpt2.L kyat1.L kyat3.L kyat3.S mgat4a.L psat1.L psat1.S
